# congenital myasthenic syndrome 17

Organism: Homo sapiens
Source: Alliance of Genome Resources disease annotations
Evidence codes: IAGP association of genotype and phenotype

A congenital myasthenic syndrome that has material basis in compound heterozygous mutation in the LRP4 gene on chromosome 11p11.

Associated genes (1):
- LRP4 (LDL receptor related protein 4): implicated, IAGP

Identifier: DOID:0110674
Synonyms: CMS17
Parent terms: is a autosomal recessive disease; is a congenital myasthenic syndrome
